Organism: Nakaseomyces glabratus CBS 138
Source: Gene Ontology annotations
Aspect: cellular component
Evidence codes: IEA electronic annotation

Genes annotated directly (2):
- CAGL0B02101g: located in, IEA
- VPS30 (beclin 1): located in, IEA

GO term: phagophore assembly site
Punctate structures proximal to the endoplasmic reticulum which are the sites where the Atg machinery assembles upon autophagy induction.
Identifier: GO:0000407
Synonyms: PAS
Parent terms: is a cellular anatomical structure; part of cytoplasm
